Organism: Drosophila melanogaster
Source: Gene Ontology annotations
Aspect: biological process
Further genes annotated only to more specific terms: 320
Evidence codes: IBA biological aspect of ancestor; IEA electronic annotation

Genes annotated directly: involved in, IBA (7):
ft, Cad89D, Cad99C, Cad86C, ds, shg, Cad74A

Genes annotated directly: involved in, IEA (5):
CadN, N, trc, trol, wts

GO term: epithelial cell differentiation
The process in which a relatively unspecialized cell acquires specialized features of an epithelial cell, any of the cells making up an epithelium.
Identifier: GO:0030855
Parent terms: is a cell differentiation; part of epithelium development
Child terms with annotated genes: epithelial cell development (274); columnar/cuboidal epithelial cell differentiation (6); epidermal cell differentiation (54); polarized epithelial cell differentiation (6); leading edge cell differentiation (2); enteroendocrine cell differentiation (8); endothelial cell differentiation (1); mesenchymal to epithelial transition (1); Malpighian tubule stellate cell differentiation (3)
